Cell type: Lake et al.Science.Ex8, Brain
Species: Homo sapiens
Database: CellMarker 2.0
Cell Ontology: CL:0000540
Papers: Neuronal subtypes and diversity revealed by single-nucleus RNA sequencing of the human brain. Science (New York, N.Y.) 2016 (PMID 27339989)
Tissue: Brain
Condition: normal

Marker genes (59):
- ADRA2A (adrenoceptor alpha 2A): single-cell sequencing (PMID 27339989)
- SYNPR (synaptoporin): single-cell sequencing (PMID 27339989)
- GPR153 (G protein-coupled receptor 153): single-cell sequencing (PMID 27339989)
- FAM151B (family with sequence similarity 151 member B): single-cell sequencing (PMID 27339989)
- THEMIS (thymocyte selection associated): single-cell sequencing (PMID 27339989)
- GNG4 (G protein subunit gamma 4): single-cell sequencing (PMID 27339989)
- HGF (hepatocyte growth factor): single-cell sequencing (PMID 27339989)
- KLHL1 (kelch like family member 1): single-cell sequencing (PMID 27339989)
- SYT10 (synaptotagmin 10): single-cell sequencing (PMID 27339989)
- GFRA1 (GDNF family receptor alpha 1): single-cell sequencing (PMID 27339989)
- ZNF804B (zinc finger protein 804B): single-cell sequencing (PMID 27339989)
- COL20A1 (collagen type XX alpha 1 chain): single-cell sequencing (PMID 27339989)
- GALNT14 (polypeptide N-acetylgalactosaminyltransferase 14): single-cell sequencing (PMID 27339989)
- LIMS1 (LIM zinc finger domain containing 1): single-cell sequencing (PMID 27339989)
- LTBP1 (latent transforming growth factor beta binding protein 1): single-cell sequencing (PMID 27339989)
- RASGEF1C (RasGEF domain family member 1C): single-cell sequencing (PMID 27339989)
- ATP8B1 (ATPase phospholipid transporting 8B1): single-cell sequencing (PMID 27339989)
- SWAP70 (switching B cell complex subunit SWAP70): single-cell sequencing (PMID 27339989)
- MYO10 (myosin X): single-cell sequencing (PMID 27339989)
- FRAS1 (Fraser extracellular matrix complex subunit 1): single-cell sequencing (PMID 27339989)
- ITGA11 (integrin subunit alpha 11): single-cell sequencing (PMID 27339989)
- NR4A2 (nuclear receptor subfamily 4 group A member 2): single-cell sequencing (PMID 27339989)
- PECAM1 (platelet and endothelial cell adhesion molecule 1): single-cell sequencing (PMID 27339989)
- RIN2 (Ras and Rab interactor 2): single-cell sequencing (PMID 27339989)
- ATP10A (ATPase phospholipid transporting 10A (putative)): single-cell sequencing (PMID 27339989)
- PLD5 (phospholipase D family member 5): single-cell sequencing (PMID 27339989)
- PTPRU (protein tyrosine phosphatase receptor type U): single-cell sequencing (PMID 27339989)
- RASSF3 (Ras association domain family member 3): single-cell sequencing (PMID 27339989)
- GAS2L3 (growth arrest specific 2 like 3): single-cell sequencing (PMID 27339989)
- RGS12 (regulator of G protein signaling 12): single-cell sequencing (PMID 27339989)
- CRTAC1 (cartilage acidic protein 1): single-cell sequencing (PMID 27339989)
- PRLR (prolactin receptor): single-cell sequencing (PMID 27339989)
- MCTP2 (multiple C2 and transmembrane domain containing 2): single-cell sequencing (PMID 27339989)
- HPSE2 (heparanase 2 (inactive)): single-cell sequencing (PMID 27339989)
- TRPM4 (transient receptor potential cation channel subfamily M member 4): single-cell sequencing (PMID 27339989)
- SMYD1 (SET and MYND domain containing 1): single-cell sequencing (PMID 27339989)
- LRMDA (leucine rich melanocyte differentiation associated): reported as C10orf11; single-cell sequencing (PMID 27339989)
- ANKRD13A (ankyrin repeat domain 13A): single-cell sequencing (PMID 27339989)
- CLTCL1 (clathrin heavy chain like 1): single-cell sequencing (PMID 27339989)
- NTNG2 (netrin G2): single-cell sequencing (PMID 27339989)
- STK32B (serine/threonine kinase 32B): single-cell sequencing (PMID 27339989)
- TRPC7 (transient receptor potential cation channel subfamily C member 7): single-cell sequencing (PMID 27339989)
- TESC (tescalcin): single-cell sequencing (PMID 27339989)
- PDLIM5 (PDZ and LIM domain 5): single-cell sequencing (PMID 27339989)
- TRPC5 (transient receptor potential cation channel subfamily C member 5): single-cell sequencing (PMID 27339989)
- MAMDC2 (MAM domain containing 2): single-cell sequencing (PMID 27339989)
- OLFML2B (olfactomedin like 2B): single-cell sequencing (PMID 27339989)
- SNTB1 (syntrophin beta 1): single-cell sequencing (PMID 27339989)
- RRBP1 (ribosome binding protein 1): single-cell sequencing (PMID 27339989)
- CDC14A (cell division cycle 14A): single-cell sequencing (PMID 27339989)
- ITGB8 (integrin subunit beta 8): single-cell sequencing (PMID 27339989)
- SPOCK3 (SPARC (osteonectin), cwcv and kazal like domains proteoglycan 3): single-cell sequencing (PMID 27339989)
- CREB5 (cAMP responsive element binding protein 5): single-cell sequencing (PMID 27339989)
- RNF152 (ring finger protein 152): single-cell sequencing (PMID 27339989)
- B3GAT2 (beta-1,3-glucuronyltransferase 2): single-cell sequencing (PMID 27339989)
- SFMBT2 (Scm like with four mbt domains 2): single-cell sequencing (PMID 27339989)
- POSTN (periostin): single-cell sequencing (PMID 27339989)
- CTNNA3 (catenin alpha 3): single-cell sequencing (PMID 27339989)
- MGAT5 (alpha-1,6-mannosylglycoprotein 6-beta-N-acetylglucosaminyltransferase): single-cell sequencing (PMID 27339989)
